Organism: Bos taurus
Source: Gene Ontology annotations
Aspect: biological process
Evidence codes: IBA biological aspect of ancestor; IEA electronic annotation; ISS sequence or structural similarity

Genes annotated directly (8):
- LGI3 (leucine rich repeat LGI family member 3): involved in, IBA; IEA
- RAB21 (RAB21, member RAS oncogene family): involved in, IEA
- RAB26 (RAB26, member RAS oncogene family): involved in, ISS
- RAB3A (RAB3A, member RAS oncogene family): involved in, ISS
- SEPTIN1 (septin 1): involved in, IBA
- SEPTIN4 (septin 4): involved in, IBA
- SEPTIN5 (septin 5): involved in, IBA
- TPCN2 (two pore segment channel 2): involved in, IEA

Further genes annotated to more specific terms (70):
- A0A3Q1NCE9
- A0AAA9SGM6
- ANXA1 (annexin A1)
- AP1G1 (adaptor related protein complex 1 subunit gamma 1)
- ATP13A2 (ATPase cation transporting 13A2)
- ATP9A (ATPase phospholipid transporting 9A)
- BAIAP3 (BAI1 associated protein 3)
- CADPS2 (calcium dependent secretion activator 2)
- CBARP (CACN subunit beta associated regulatory protein)
- CD177 (CD177 molecule)
- CD84 (CD84 molecule)
- DNM1 (dynamin 1)
- DTNBP1 (dystrobrevin binding protein 1)
- DVL1 (dishevelled segment polarity protein 1)
- F2RL1 (F2R like trypsin receptor 1)
- FBXO45 (F-box protein 45)
- FGG (fibrinogen gamma chain)
- G3MYK6
- GPR151 (G protein-coupled receptor 151)
- HYAL3 (hyaluronidase 3)
- ITGAM (integrin subunit alpha M)
- LAMP1 (lysosomal associated membrane protein 1)
- LOC786363 (tumor susceptibility gene 101 protein)
- LRRK2 (leucine rich repeat kinase 2)
- MC5R (melanocortin 5 receptor)
- NCKAP1L (NCK associated protein 1 like)
- PDPK1 (3-phosphoinositide dependent protein kinase 1)
- PLA2G3 (phospholipase A2 group III)
- PREPL (prolyl endopeptidase like)
- PRKCB (protein kinase C beta)
- RAB27B (RAB27B, member RAS oncogene family)
- RAP1A (RAP1A, member of RAS oncogene family)
- RAP1B (RAP1B, member of RAS oncogene family)
- RIMS1
- RPH3A (rabphilin 3A)
- RPH3AL (rabphilin 3A like (without C2 domains))
- RUFY4 (RUN and FYVE domain containing 4)
- SCAMP5 (secretory carrier membrane protein 5)
- SDC1 (syndecan 1)
- SDC4 (syndecan 4)
- SDCBP (syndecan binding protein)
- SLC4A8 (solute carrier family 4 member 8)
- SNAPIN (SNAP associated protein)
- SNCA (synuclein alpha)
- SNF8 (SNF8 subunit of ESCRT-II)
- SPHK2 (sphingosine kinase 2)
- STAM (signal transducing adaptor molecule)
- STX1A (syntaxin 1A)
- STXBP1 (syntaxin binding protein 1)
- STXBP2 (syntaxin binding protein 2)
- STXBP3 (syntaxin binding protein 3)
- STXBP5L (syntaxin binding protein 5L)
- SV2B (synaptic vesicle glycoprotein 2B)
- SV2C (synaptic vesicle glycoprotein 2C)
- SYK (spleen associated tyrosine kinase)
- SYN1 (synapsin I)
- SYP (synaptophysin)
- SYT1 (synaptotagmin 1)
- SYT10 (synaptotagmin 10)
- SYT12 (synaptotagmin 12)
- SYT15B
- SYT17 (synaptotagmin 17)
- SYT3 (synaptotagmin 3)
- SYT7 (synaptotagmin 7)
- SYT8 (synaptotagmin 8)
- UNC13D (unc-13 homolog D)
- VAMP8 (vesicle associated membrane protein 8)
- VPS4A (vacuolar protein sorting 4 homolog A)
- VPS4B (vacuolar protein sorting 4 homolog B)
- ZP3 (zona pellucida glycoprotein 3)

GO term: regulation of exocytosis
Any process that modulates the frequency, rate or extent of exocytosis.
Identifier: GO:0017157
Parent terms: is a regulation of vesicle-mediated transport; is a regulation of secretion by cell
Regulates: regulates exocytosis
Child terms with annotated genes: negative regulation of exocytosis (13); positive regulation of exocytosis (33); regulation of regulated secretory pathway (50); regulation of exosomal secretion (10)
